# uniplex complex

Organism: Xenopus laevis
Source: Gene Ontology annotations
Aspect: cellular component
Evidence codes: IEA electronic annotation; ISS sequence or structural similarity

A calcium channel complex in the mitochondrial inner membrane capable of highly-selective calcium channel activity. Its components include the EF-hand-containing proteins mitochondrial calcium uptake 1 (MICU1) and MICU2, the pore-forming subunit mitochondrial calcium uniporter (MCU) and its paralog MCUb, and the MCU regulator EMRE.

Genes annotated directly (2):
- smdt1.L (single-pass membrane protein with aspartate-rich tail 1 L homeolog): part of, IEA
- smdt1.S (single-pass membrane protein with aspartate-rich tail 1 S homeolog): part of, IEA; ISS

Identifier: GO:1990246
Synonyms: mitochondrial uniporter complex; mitochondrial uniporter holocomplex
Parent terms: is a calcium channel complex; is a inner mitochondrial membrane protein complex
